Set: PMC7463546 F1
Species: Homo sapiens
Database: Enrichr library PFOCR Pathways 2023
Study: PMC7463546
Set type: genes read from a pathway figure of a published paper
Resource: https://pfocr.wikipathways.org/

Genes (12):
- EGFR (epidermal growth factor receptor)
- CD40 (CD40 molecule)
- TRAF6 (TNF receptor associated factor 6)
- LTBR (lymphotoxin beta receptor)
- NLK (nemo like kinase)
- AK1 (adenylate kinase 1)
- EGF (epidermal growth factor)
- TRAF3 (TNF receptor associated factor 3)
- RELB (RELB proto-oncogene, NF-kB subunit)
- RELA (RELA proto-oncogene, NF-kB subunit)
- TRAF5 (TNF receptor associated factor 5)
- TRAF2 (TNF receptor associated factor 2)
